Transcription factor: JUNB (JunB proto-oncogene, AP-1 transcription factor subunit)
Organism: Homo sapiens
Source: TFLink, small- and large-scale evidence (part 3 of 3)

Targets, continued:
IFT172 SNX2 KIAA1217 SMIM24 RIPK1 HIGD2A THAP6 RPS20 TPRKB CCR1 KIAA0040 FTCDNL1 NMI HYCC2 CNTD1 DDA1 MRPL27 ARAP2 RPAP1 BTRC FAM149B1 ACSL3 ZNF774 CLPSL1 DEXI
LYSMD1 CXorf58 MVB12A ZNRF3 DIP2B SPINK13 POLR3D DNASE2 SDHAF4 ATF6 ZNF593 VHL UBE2M CDKN2AIP RPL23A EFCAB7 RAB13 CCND2 FARSA TTPAL PCDHB2 GNB2 AGBL3 SLC22A11 RDX
ARID1B R3HCC1L C4orf46 FEZ2 CHSY1 CFI CAPG DMAC2L SGK1 KCNS3 IDH1 ERCC8 USP38 RNPS1 APIP SOCS2 SLC38A11 BIVM ANKRD65 AP2M1 SP1 TAF13 PPP1R18 FCER2 CENPS-CORT
EIF1AY PHF23 LIPE VANGL2 PPIB CCDC43 CCNF TIAL1 BBOX1 MYL12A NUDT6 SP2 NCKAP5L TCIM AKR1C3 FAM174A P2RX6 GVQW3 PRRT2 RNF44 ORC2 KLF3 CDC42SE2 PTGES2 TUFT1
EPC2 GNG4 PAIP2B DCDC2B SRSF4 ILRUN CSRNP1 TDRD7 PRMT9 NSD2 LYSMD3 ZNF250 POP7 CLCN4 POU2F3 PTER CASP2 CHMP5 RNF5 CIRBP IDH3G ERP44 SYSRN ACTB SLC35B2
FAT2 KCNMB3 DNMT3B EMILIN2 SEPTIN4 TGS1 PPFIBP2 ETNK2 BLK EFR3A PRPF31 ELL2 DELE1 CACFD1 NOP2 CLDND1 ST8SIA1 ZNHIT3 RPL36A-HNRNPH2 FOXJ3 CDC20 COPZ1 NLRC5 ERCC6L2 RAP1B
RIPK2 PAPSS1 CRTAP F7 ARHGEF17 RNF26 GREM1 ARL15 AP3B2 PAK6 ZSCAN31 MAP3K13 CSDE1 AURKAIP1 SLC35D4 EEF1G DISP1 FAM32A DPP3 BCR CALD1 MAD2L1BP VWC2 TRAJ50 NYAP1
GGT5 LAMB3 ERAP1 PHLDA3 SCAMP3 SP140L RMND5B SASS6 SLC2A9 TMEM82 CLIC3 SPC24 KIF2C GBP5 MPLKIP NDUFAB1 TIGD5 PDIA3 CARD8 TIMMDC1 DKKL1 GPRC5B ARIH1 THEM6 CCP110
TMEM179B PLEKHH3 NEDD4L BEND6 C19orf12 STX16-NPEPL1 INO80D ZNF205 ACAD8 C12orf60 NUP98 MED16 DDX42 CCL3 CATSPERG WASF1 PARP16 TOM1L1 HNMT MAML3 MYH9 ICA1 PSMF1 MTMR2 CPEB1
TSHZ1 KDM1B WDR11 UPF1 HJV RASSF2 CPLANE2 SH3RF1 APBA3 DAND5 CEP135 MAN1A2 GUSB VASN SLC1A1 RBM8A KAZN PIK3CG BDP1 HCFC1R1 GOT2 RRM1 B4GALT7 SLC16A13 ARSK
MAP3K9 SUCLG1 NMRAL1 POLR3B KDM6A SMAGP EP400 CCDC163 RNF135 RNF39 EHD1 DDX60L IL32 PMCH GPKOW FRY S100A4 TMC8 CCDC159 NR6A1 FAF2 RPL4 PRR4 EP300 CCDC85C
ABCD3 CNPPD1 MAN1B1 CHTOP BTK MEX3A UQCRC1 LRRC58 ABCA5 CCM2 INPPL1 CEP164 RASSF9 TMEM167A MDH2 PIK3C2G PDE6G ANKRD20A3P ZNF805 MRPL32 S100A8 ICAM1 FIG4 EXOSC3 XRCC5
VGLL3 NEURL4 ADGRG3 HYOU1 MRPS17 BICD1 GON4L APMAP CD300E ADRM1 PPP1R15A AP3B1 TATDN1 YAF2 LAMTOR2 TGFB3 NR1H2 SH3BP1 SLC17A8 RNF11 ACVRL1 SLC25A3 TRAJ42 PAQR5 GNPAT
MGST2 MAMSTR DEMA1 EXOC3L4 GPR17 MRLN NPAS1 BTN3A1 RGS12 LCMT2 APOM UBA52 TXNDC17 TSEN2 VPS50 TMC5 ZNF747 ZNF789 SERPINB9 LOC100505841 ADAMTS18 FCMR NDP RETREG3 PGD
SNRPB UBE2B YTHDF3 SDS C1QTNF5 PRG4 PMS2 TNIK ATF7-NPFF SPRED1 ZNF583 RASGRP4 MRPL55 ERBIN RAD51D CLK3 KCNIP2 EGR3 EPAS1 MMAB TOMM6 UPK2 CXADR CIROZ TXNRD2
BTC GCSAM UBIAD1 POGZ ERCC4 IER2 CRYZL1 DOCK7 LPAR5 SCNN1D GNL3L BRD3 LGR6 CST6 DUSP28 THAP1 RASA2 OR4D11 COG1 TRIP6 RAG1 RAD52 MAPK8 KYNU ARHGAP19
LMTK3 CATSPER1 KBTBD8 SRBD1 MAP1S ZC3HAV1L ATP5MJ UFSP2 GPR146 NDUFS7 KRT14 AMACR HGSNAT NCSTN PRDM1 NAPEPLD MCTS1 LIAS RORC DGKI CDKN3 BRMS1 RPL23 TMEM51 SCLY
ZNF446 TEX264 KCNE1 PCYT2 AKAP19 BAIAP2 MRPS34 ACOX2 TUBB4B ZNF697 MAP4K1 SC5D NARS1 EXD3 CCND1 MFNG NAA50 DAOA KNTC1 UTP4 OR2T4 CLEC17A ZBTB25 TMCC3 DBT
NPNT SH2D6 ZNF474 LOXL2 DPH6 ZCWPW1 LYN RAB18 SPATA6 ATP6V1C1 SKA3 OGFOD3 GRIPAP1 CCDC70 HAS3 HTR3A NRBF2 FOXK2 PCNT C9orf85 RAB42 PAQR4 CHAC2 HSPD1 RAB34
ALPK1 JCHAIN TRIM33 ADCY3 THOC2 TET2 FCAR ATP2A2 ABCB8 WIPF2 ANTXRL CENPI USP9X CYS1 IST1 MYBPC1 FJX1 ACTBL2 DENND4B MAFA DDX41 SAMSN1 USP10 ATP7B ATG16L1
SUPT5H H6PD PTEN SERPINB11 PPEF1 CRYM CD151 KIFBP RPL22L1 FAM162A SUGCT MYO10 ARMCX3 COX5A ATG12 SLC6A17 KATNAL1 NNMT PLEKHG4 STK10 BBLN B3GNT5 EPS8L2 PEX39 KLK2
CFAP96 DHX38 KLHL7 HINT3 IFT74 CERS5 EHMT1 EHD2 RHOQ BCOR MED28 CAND1 KLHDC8A ZFP91 PRDX5 GDI2 TMEM239 MRPL4 CDC14B CHN1 SREBF1 DMTF1 RNF19B PARK7 GLRX5
C6orf132 LRP3 LGALS3BP LMO2 NIPAL2 MED9 PTMS CIDEC UROS SMC1A CCDC175 WDHD1 PACSIN3 ZDHHC24 EIF6 NSD3 STX1A NUF2 EDF1 ACAD11 DCAF6 COMMD5 CENPE REEP4 DHTKD1
ANXA1 RPUSD4 ZNF324 LRRC8A FXYD5 LIMS1 DUSP23 ICE1 HSPB6 TUBA1B UNC50 SMARCC2 SLC7A11 LMTK2 SHROOM3 UCP2 EZR NCKIPSD SAR1B ELAVL3 ULBP3 PHKG2 POLR2H SSR1 NDUFS6
IL17C PPIL3 BRPF1 ARSG TRAF7 MTURN HR FRG1 TTC8 PRRG2 IL4 INTS15 NUCKS1 NEIL3 FAM234A UPF3B ALG1 SERPINH1 THOP1 FUBP1 ACAP3 KIAA1143 KDELR2 EFNA1 HPD
RBM20 IWS1 GNG11 ZNF830 ARHGAP25 CCPG1 CDCA2 NOL4L GOLPH3 NOC4L ZWINT SH2B2 GSS SYT12 PPP2R1A AKR1D1 GALNT9 ZMAT1 ALB ZNF235 INPP5E SHF RCOR2 BTBD10 DIPK1B
RPL26 MIER2 TC2N RTKN SFI1 ZBTB10 PANK4 B3GNT6 TCF4 HHEX DACT3 LSM11 TIFA UQCRQ MAML1 TOB2 DTYMK BCL7B EXOSC6 DTNBP1 IL9R ANKRD22 VPS13B LRRC3C METTL14
TXNRD1 ZNF821 BTF3L4 NUP42 OPLAH ARHGDIA APOBR SCIMP ADAT3 LIG3 IMP3 POGK NDUFB11 SPIRE1 SMAD6 RGSL1 BEST1 APBB3 ITGB5 HIF1A ZNF311 MIF4GD SSBP3 C1orf174 DOCK10
TFIP11 CD36 IVNS1ABP TAFAZZIN ZNF837 ZNF814 ZNF48 IGFBP4 ACBD5 CNOT9 CUBN HKDC1 ARAP1 CCDC158 GTF2H4 SNX5 IL5RA CIMAP1C MLX NCKAP1 SNX4 MBLAC1 FKBPL AFG3L2 UQCRC2
EPS8L1 WSB1 DNAJB13 CDADC1 PTRHD1 BAIAP2L1 THBS1 SEC16B CLEC7A KDM2A KPNA2 ZFPM1 MTRR LRIF1 CCDC191 RECQL SOCS3 PIKFYVE LAMA5 EXOSC9 PRRT1B MS4A6A ABCC11 TNFSF11 PYM1
TRAJ22 VPS16 RFT1 FEM1A PAPLN DNASE1 KIFC3 ABTB3 PIK3C2A ARID4B DYTN STYX POMK SERAC1 PEMT FXYD2 SUPT7L TIMM50 ZKSCAN1 KCNN4 ATF3 RSRP1 RSL24D1 TAAR1 MFAP3L
KCNJ6 C12orf76 TLE3 USP22 AKR1B10 EEA1 GABBR2 POLR3E POM121 CDC42BPA RPS12 DMRT2 G2E3 CYP51A1 FAM193B TRIM11 ACBD4 CTNNBIP1 SETD1B NDUFS5 FNBP1 HEXB F3 TMEM156 KLHDC3
ZFTRAF1 CELF3 POU2F2 MMP24OS PLAAT4 S100A6 POLR1E ADAMTSL4 FAM227B EFL1 WIPI1 ABHD16A KIAA0319 FBXO44 JOSD2 CFAP97D1 SPTLC1 PPIA USP31 UBA6 C3orf49 ELP6 AZI2 PIERCE1 CTF1
ALKBH6 CERT1 CDK5RAP1 MISFA SLC26A7 HYPK TDP1 SPRR3 CDC27 WDFY1 PMAIP1 NOL9 CDC42EP3 CEP43 CCDC62 STIM1 NPC1 LRRTM3 IL1RN MMP2 SPACA3 IRF4 FIZ1 PPP4R3A COX5B
SFR1 TRAJ61 NCBP2AS2 BAIAP3 TPRA1 KLRC1 GDPGP1 DLX1 CAMTA2 RTN4 MTF1 RBM47 USO1 PRDX4 STK40 SLC25A36 CDK8 TNFAIP8 ID2 SPCS2 ASDURF SEMA4B NEK9 LASP1NB LIMA1
TMEM256 QRSL1 PTCD1 G3BP1 TGFBR3 PIN4 TM6SF1 CAPN2 PRDM11 UBE2T CDK11A MEF2B BCL2L13 H2BC13 SRP54 MAST3 PALMD MYO1F CHD4 ANXA2 PGAM5 STEAP3 RMDN3 APOH TMEM203
USP19 DAB2IP STRIP1 GNL2 ARL6IP4 GTPBP4 AP5S1 SLC10A2 CUL4B ARHGAP21 ACYP2 HHAT ZGRF1 SLC10A6 ATF7IP ETV4 RAB3D CETN3 PYROXD1 CRAT CCL15 PPIL4 ZNF704 CYP1B1 CKS1B
KATNA1 TMOD1 VASP CD24 LSG1 DUSP8 LSR PITHD1 TMED1 GPATCH4 KRT80 FBXW9 CCDC85B PYROXD2 PIANP GSTK1 AREG DCST2 ADNP2 PYY TAF4 CECR2 QTGAL XKR6 USP28
LZTR1 TRIB2 MRPL33 DRD2 DEGS1 RBM5 DCUN1D2 TNFAIP1 CASS4 FBXO21 ZNF527 PDZD9 CCNL2 CYP4V2 DIABLO CASP7 SLC1A3 RASSF1 GATB FSHR MFSD8 TRNAU1AP EFCAB14 MTSS1 ALDH3A1
ABI1 FER NR1D2 MELTF PROB1 CCDC107 SLC26A6 TMEM50B TLCD4-RWDD3 RAI14 YJU2 PIP5KL1 HK2 ASAH1 CHMP2B SIAH1 NCAPD2 PTPRF CRTC2 GIPC2 S1PR3 NLGN2 CYP2B6 CSK P3H2
ADAMTS6 KCTD5 CCSER2 DNAJB1 C2orf42 GAK GDF5 MTCH1 FNTB FAM124B RTCA IP6K2 ENKUR PSORS1C1 PPP3CB NOAZFP CYP3A5 PMF1 ADGRE2 ANKRD36 NFKBIA LIN9 TMUB1 SLC39A6 ADHFE1
EXD2 SPARC ABCD4 ORC3 TIGD1 ABCA7 TEPSIN ALDH3B1 AK2 ZXDB LYPD5 RPS27L TMEM70 CPAP PHACTR4 LARP4 NGDN POLK PHACTR3 ANKRD6 USP53 GABBR1 PACSIN2 KRT28 UBL5
RNMT PLCL2 CEP112 GCLM GLOD4 OR10X1 CCNI SETD4 SIRT2 SF3B5 ADAP1 RNASEH2C MED22 MT-ND4L HOXB4 TTC1 SMPD2 NDUFA6 KRTAP10-5 AGRN CWC25 TSC22D4 TTF2 FLVCR2 ANKRD17
IPO5 DNAI4 DOCK6 PTGR3 KDM7A SVIP DUSP19 PLPBP ABCB10 NKAIN4 SKP1 SNORC PRDX1 PLVAP DNAJC24 SLC25A38 AKTIP CAPN14 BAG4 CAMKMT COMTD1 UTP11 AKR1B15 HORMAD2 DDX27
DUSP6 TSPAN13 SAA2-SAA4 HAUS5 IER3IP1 DNAJB6 OR5A2 MTIF3 CHRAC1 LRRIQ3 RNF32 TMEM25 ECHDC1 CHERP CDKL1 CERK SMC2 DNAJB11 KIF15 PNPO CCDC150 RDH13 DLG5 SPRTN GPALPP1
PAIP2 ALG8 RALB FAM174B GPC6 CEP120 TSG101 CHRNE HNRNPUL1 WDR12 CXXC1 MYCT1 POU2AF3 HMGXB4 ASPH ZCCHC7 TGFB1 ZFP91-CNTF IGF2BP1 TTC22 GLE1 UMPS GK TMEM79 ZFAND3
ESD TICAM1 CLPTM1L HMGN2 ZDHHC8 ABCB4 FAU SLC25A33 GRHL2 LEPROTL1 DYSF SPNS2 PGAP4 TUSC2 PNPLA7 ACSM4 LRWD1 CMPK1 TMEM8B HDAC5 BRWD3 ARL6 SEH1L DNAJC28 ADAR
CTDP1 CFAP418 PKN1 CDK1 PDS5A TUBB2A POSTN ZNF185 TBCCD1 ALOX5AP AASDHPPT TTYH2 S100A1 MAB21L3 LRRC14 TMEM52 SHROOM2 ACBD3 AMDHD1 SATB2 RAN MRPS2 RBM19 ALKBH7 NDUFA13
MATCAP2 PCGF6 PDE5A ZSCAN21 PADI4 SPRYD4 MXD1 CEP95 ERCC2 ZNF670 PLP2 MEFV GNRH1 ATP1A1 IMPDH2 ACSS2 KLRC4 MRPL20 DHPS PET117 TYW1B HIPK1 TAF2 RAP2B WDR33
PLOD3 CCNE1 CARD11 KRIT1 SDR39U1 CENPK PLBD1 RUBCNL CLPX ZNF326 CLIC2 DUSP7 ADSL NLRP2 NAA40 CXCL12 ECH1 TNFSF9 CDK9 FBXL9P KCTD1 SHISAL1 OBSL1 RTL8C EIF3H
NR1D1 TOR1A SECISBP2 ATAD3A KIAA1671 TMEM53 CCDC97 RAB17 RBM33 CDRT4 LOC102723971 ANKRD39 SLC2A1 CHRNB1 P4HA2 LY75 CORO1A ADSS1 SLC30A1 NLRP6 ZC3H4 BRAP GTF2B TLL2 VSTM4
CCDC33 OSCAR HPCAL1 INHBE PTK2 FAM9B MSTO1 CCDC192 GPM6A CHST11 UBE2I WDR70 TCP11 C1orf50 GSE1 ZNF181 DGKG CDR2 XYLB ZER1 ABI2 HAT1 UBE2C GMEB1 MYL5
NOL7 DDR1 BCLAF1 ANKRD55 UFM1 GSK3A ST6GALNAC6 C18orf54 TMEM135 PPP3CA LIG1 SPTBN5 TSPAN17 TRNP1 TAP2 TGIF2-RAB5IF SIX5 CFAP54 TMEM217 VAT1 SLC16A6 HIRA PES1 SFTA3 FADD
LPIN3 MRPS5 AOPEP DHRS3 TRMT61A CPLX2 HNRNPUL2 TAOK3 PIM3 DOCK8 P4HTM SEMA3A C1GALT1 RILPL2 SLC2A8 MEF2C RNF225 ARHGEF40 FRMD5 TRAV13-2 RHPN1 GIMAP1-GIMAP5 STARD7 DAO ROR2
AKAP10 PDCD1 ATP8B3 COMT PI4KB ARHGEF37 ZNF518B NHSL2 SRGAP3 NXT2 AP3S2 AP5M1 IL17B CRACDL SPOCD1 MLLT1 ERAP2 ORC1 YPEL1 PARVB MTX1 EEF1AKMT2 ANKFY1 NPR1 C1orf74
CASTOR3P SLC25A53 IL1RAP ERG TECPR2 CDK17 XTBD1 ARHGAP32 CDK4 GLO1 ELMOD3 TMPRSS7 TANC1 ABRACL SGF29 CPE VSNL1 HSD11B1 IPO13 GABPB1 SOCS1 KIF27 CHCHD5 ZNF415 CCDC50
SLC67A1 EIF1AD C9orf78 F12 RPL13 GTF2IRD1 PAMR1 ANKRD53 CGB1 SRPX2 RBM3 KANK2 ULK3 ATAD2B GINS1 TMEM150A SLC5A8 ITK KLHL6 CD86 RIC8B NKX2-5 RBM4B TMEM151B UBE2Q1
GLB1L2 NSRP1 COMMD3 RTN4IP1 RPUSD2 PSMB9 CWF19L2 CUL1 SPATS2L DLX6 UPF3A TXLNA WBP1 LTB4R2 BABAM1 HDAC7 INAFM1 FBXO16 IFI30 SBNO1 SMIM30 TIMM17B FAH TRIO EPS15
GRSF1 PHF6 RAB24 MST1 DCTD RIF1 DAZAP1 PRKAB1 LIMK1 MYOF OSGEP CDK2AP2 KIF14 HDAC9 USH1G TBCC FRMD8 TM4SF19 RAD21 CFAP298 CSNK1G2 CDC34 C8orf44 TLR4 ABCA1
TMIGD1 ATXN7L3B RLIG1 INTS13 PRRT1 ZNF609 NLN KAT2A PANX1 LAGE3 SLC46A1 TSPAN10 SYCN IP6K1 TSNAX-DISC1 DMXL1 RNF207 LINC02914 NAA80 CCT7 FUBP3 KIF1B XIRP1 CHMP3 ABCC10
MRPL17 GATAD2A PLET1 ZNF408 ECM1 H3C1 PROKR1 SIPA1L1 OTUB2 TBC1D10C CBX7 PDCD4 C3orf86P MR1 BRI3 RBAK OGDH KLF6 ATOSA CD72 BORCS5 RAB10 RTN4RL2 TMBIM6 RBM25
YWHAQ TNS2 ZC3H18 LIPG PTPRZ1 CYP4A11 CYP2J2 PDE8A DIPK2A HELZ APEX1 SHISA5 SHPK C1D NUAK2 FDXACB1 TNFSF4 GFUS KCTD21 RNASEH2A CYTH1 PGBD2 PRDX6 ZXDC SLC25A23
PSMD1 RDH11 ULBP2 MCM7 PEX1 SH2D3A EPS15L1 KLHL33 SH3BGR METTL21A TRPT1 SSBP4 KRT3 PARD3 SNAP47 MLH1 ZNF354A IGSF21 PRKN PDK3 ADNP CSTF1 SEC24A NAT10 QPCTL
PLAC8 NSUN4 SPRR2D CYP26A1 RRAGA SERINC4 ANTXR2 UBR4 RNF213 YES1 NCOA5 CCDC30 MYH6 HLA-DMB RPS28 COMMD8 PCIF1 SACM1L EIF4A2 YTHDF1 DIS3L2 GOLGA8B CUEDC1 MEF2A MRPL37
ITGB6 B3GALT4 MPND MT-ND2 CTDSP2 LRSAM1 ITGB4 FOXN3 ANKS3 ENO2 AKT2 IKBKB POU2F1 SNRPG PTPRS FANCI F2RL2 SYNJ2BP-COX16 TPM3 NUMA1 RAB30 CENPA REEP3 SRSF9 IGLV10-54
TIMM44 KLHDC2 BBS1 SLA ZNF202 MCRIP2 ATF1 IFT27 PIK3R2 P2RX4 RHOT2 ZSCAN23 SLC25A37 TMSB10 MAIP1 PRR12 NAF1 COG8 MRPS30 KRT19 KDM6B BARHL1 TMEM242 CCDC88A CPSF7
MAP3K14 FBXO4 MYO3B AMPD2 DLG4 NR5A2 HUS1 DR1 TRAJ19 PHKA2 THAP10 TFEC MAU2 KIAA0586 DCN GPN3 NDUFB5 ST13 ATL2 BAP18 MCM4 EIF4A3 SLC7A8 GNS CREM
TSR1 SULT1B1 FTO GPR132 SP6 TSPOAP1 F2RL3 SIGIRR FOXA1 KRT6A ABLIM3 RDH14 TEX9 CYP24A1 AP2A2 ENC1 ZDHHC3 EML6 ZNF239 CNRIP1 SERPINB10 IRAK1 TAL2 POC5 MRI1
MAN2B1 KMT2D DGKD KANSL3 TMEM94 CDK5RAP2 ASB5 SLC27A5 SLC12A8 HSPA5 PITPNM1 BBX EOLA1 FAM204A GPN1 MRPL52 SFTA2 LTBP1 MAZ DCPH1 TCEA2 UFD1 NUCLEOLIN PRP4K PPAT
PHACTR2 CENPU RAF1 TINF2 REV1 POLA1 PPP1R36 LRFN4 FASN ELOF1 CATSPERE MME TAFA2 CALB1 CPQ FGFBP3 MLLT6 NEK2 TRDMT1 WWTR1 C9orf72 AFDN ZNF460 MSL3 ZNF775
PHF8 DIAPH3 CSTA VIM TACC3 CCDC12 DRC10 CDC26 MINPP1 PPM1K CD44 TAOK1 LRP11 CYP11A1 H1-5 SLC35A5 INSIG1 SKAP2 PIK3R4 TMCC1 DUSP5 THUMPD2 BRCA2 HMGA1 MED23
MRPS14 KDM5A SETX TUBB2B UPF2 ZNF75D SENP7 FGFR1OP2 ATP2B1 SNTB2 PIPOX SLC9B1 KIFC2 TTC23 RBM22 ATG3 CFAP410 ZBTB16 PAN2 SH2D1B SLC39A14 MS4A3 MCM8 PYCR2 CEACAM21
NUP214 PWWP3A KIF18B ACTN1 EFHB TASOR MXRA8 TMEM233 TLR5 TPMT MBD3L1 MAPKAPK5 ASB1 CENPH PABIR1 AKAP17A ZNF571 TBPL2 KLRC3 DNAH12 THBD DIAPH1 RTP1 SHMT1 BOD1L1
LRRC23 CXCL2 EIF2AK4 PTPN1 SNRPF DHRS9 MXI1 BAZ2A COG7 SPINK6 STARD6 ZMYND11 ACTR1A CHRM4 AIMP1 VPS11 THOC5 BRPF3 ANKRD13A TMEM205 IER3 SERPINA1 ERLEC1 MKRN2OS FOXC2
SHQ1 MMP12 GMNN EXOSC5 CNPY2 MAK16 C3orf38 SDHAF3 SELL CGGBP1 HABP2 SRRT E2F4 ZSCAN20 RPL9 UBE2V2 PPM1A IL1R1 ASIC1 MON1A ZDHHC9 DIPK1A VSTM2L REXO1 WEE1
EXD1 MPZL1 RFC2 HNRNPR SAXO2 KYAT1 YTHDC2 DDX23 IGLV4-69 ARMCX5 COPS4 RAP1GDS1 SAMD9 PPRC1 H2BC11 GUCD1 SCAMP1 GRHPR ADAM8 HDAC1 ASB2 APOL2 ADARB1 ALDH16A1 SESN2
DDX19A CELF2 THAP7 COX10 PTPN23 DCBLD1 SNX19 RFFL ZNF248 PTPRA ACTG1 RAB11FIP5 TGFBR1 YDJC RPS10 LY6G5C PPP1R9B NAV2 RASAL2 PLAA RAB3GAP2 MAST4 STMN1 HMGCS1 XPNPEP1
MTPAP METTL5 KRT16 NUDT2 CCHCR1 VPS37B DDAH2 CRKL ZNF765 RHOC MCCC2 GON7 FHIP1B MOGS CDC6 ZNF438 ADM TIGD2 SSMEM1 LINC03040 CIAPIN1 PLEC ANO2 INTU OSM
ABHD2 FGFRL1 USP45 KCNB1 GPATCH2L GPAA1 IFI44L SDF2L1 ARID4A CSNK1A1 MAGOHB ESR2 CCDC34 HECTD1 NDRG4 OLAH SRRM2 FUT7 WSCD2 MBD5 ABCG1 FBXO38 PKIB ADAP2 ENOX1
ST7L EIF4ENIF1 MRFAP1 CEMIP2 CFLAR SOX9 NDRG2 AKT1S1 PRKACB YOD1 IGFBP6 ELAVL1 IFT70A PCYT1B SEC14L5 ZDHHC18 PLIN2 NFKBIB KCNH2 PLEKHJ1 NFIC TRPV2 ST6GALNAC1 ZNF705A BLTP3B
SSX2IP UMAD1 PLLP LRRC8E CASP10 SLC7A6 ITGB1BP1 DPYSL2 SLC6A16 ANKRD13C GLMN UBR5 TAGLN2 BOD1 NEK7 DUSP13B SLC25A39 SNX17 NDUFA11 GSTO2 OTULIN S100A14 RGS1 PLEKHA4 CTNNA1
SMTN FOXN2 MSX2 COX4I1 RIN1 ZNRF2 IGLV6-57 ADAMTS3 RBM28 CTSB INHA AGPAT1 NR3C2 OSR2 PTOV1 LEMD2 NCOA2 GPHA2 FGF14 DENND4A MED25 COA5 GABARAPL1 RNF43 GAB3
TNFAIP6 UBE2D1 ACOT7 MRGBP SARNP IFT140 TBX10 SLU7 LLPH PLAGL2 PPARGC1A WLS DEPDC5 GLUD1 TRUB1 TXNL1 NABP1 TIMM9 GAD1 CREBRF WNT10A ZNF395 SNX7 C12orf57 ADGRF2P
DERL1 NDUFC2-KCTD14 CDCA5 MEPCE DSC2 SMARCA2 GRIK4 CABLES1 INPP5K MED13 DDX52 HSPA6 ADGRG6 ENSA CPNE7 NAGK EHD4 FBF1 ASB3 CACNA1F NCBP1 SLC46A3 MCAM EPHB3 ESS2
FZD2 TENT5A C19orf48P NF2 LNX2 CHI3L1 EMCN FSD2 CAPZA1 ZMPSTE24 FASTKD1 DNAJC25-GNG10 PHF13 DMAC1 ANKMY2 NDUFAF1 CYGB ZNF430 HMGB3 ITGAL TET3 ARMC12 FLCN MPDU1 GRM1
STAT3 TRAJ40 CTDSPL2 PATL2 DDX6 FBXO34 EGLN3 UTP25 CWC22 COX19 FAM53C MAN2A1 THAP11 FN1 ELF4 INPP5D LDAF1 GOLGA8M SEPSECS ALG13 ANAPC15 FUZ COL4A3 CEP128 RBM15
TMEM231 LONP2 UHRF2 FOXD1 ZNF45 SCARB2 ARC RABGGTB TNIP2 HIC1 THEM4 CPT1C MED4 OR13G1 CKS2 OPN1SW BRD8 DNAJC19 IFT20 KLHL8 TRIT1 DCXR ZNF500 PIP5K1A CTDNEP1
COPS8 TRNT1 TCEAL3 TNFRSF10D EXOC3L2 TTC4 PRMT3 DNAJC14 ZNF184 INIP L3MBTL4 SLCO5A1 SF3A3 EML4 KDM3A EME1 SZT2 FNTA TRIM24 UBE2F-SCLY OXSM TIA1 SNAP25 WDR75 CCT4
PCGF5 ZFAND6 ATP6V0E1 GTSE1 PLEKHO1 S100A5 SEMA4C USP42 PYGM SH3GL3 TNNT1 DDB1 ZDHHC13 SMAD2 DDR2 TRAJ10 DUSP10 KMT5A C3orf52 DPY19L3 PLEKHG5 TMEM125 FAM221A ST3GAL6 ZNF846
SLC9A9 MANBAL PPP5D1P PRKAG3 LIN28A AMZ2 IGFBP3 KLHL38 ATF4 RIMKLB PCGF2 F2R IL2RA CRISPLD1 ZNF106 DXO HIVEP1 KRT15 PTCD3 OSBPL7 FAM110A NUP205 STAU2 LCA5 SMDT1
SDCBP METTL13 S1PR1 FCRL4 TRIM34 CAMK2G CTU1 CSTF2T YPEL3 DGUOK IL15RA CDIN1 PHIP TBC1D2 JAK1 RNH1 RBIS ATRIP NIPAL1 ARHGAP24 DYRK3 C4orf51 ZHX1 C19orf84 MUL1
TAS2R14 PLS3 ABR SHBG RXFP3 SDSL MFGE8 AP3M1 DCAF4 ACAT2 SIK2 CACYBP GUF1 RAPGEF1 TMEM164 MLLT10 OXCT1 AP4E1 AMOTL2 RPL7 SLC35A2 DHRSX GATA2 IQCC PAK1IP1
DOLK TSC22D3 NKRF TMBIM4 AP1S2 SLC4A1AP PSMA1 CCDC136 RIOK2 RAB5IF RYR3 ZNF317 CALCRL MSANTD2 UBE2F ZNF224 GAS2L1 STAM CLDN2 EXPH5 HAUS8 YIPF7 RTTN KISS1 ARMC10
IGLV3-22 SGMS1 RP1 RPA3 CLN5 UBP1 CAPZB SIX2 POLR3K ZNF653 TOMM40L PDGFA SENP3 PARS2 VWA1 SP140 RAB3IP CHKB-CPT1B LPIN2 POLG2 TMX4 MVD USP30 AGPAT2 ANKS1A
CRYGS ZSWIM6 NEDD4 TSR2 KHDRBS3 KCNJ16 MMP24 CDK5RAP3 BLOC1S4 SCT PRPF3 GMPR SERPINB1 KIF3B ATP5PO GYG1 RPL37 DUSP3 PXMP2 WAPL LGALSL ATG2B PARD6B PFKFB4 FOXP2
ATG4C RXRA IQGAP1 BIRC2 TDRD9 PHF14 CDKL3 PMVK TTC7A SS18L2 CAPN7 STARD4 FRAT1 PUS10 MTERF1 ZGLP1 TRIM52 STK38L ZNF569 C14orf93 MICOS13 ZYX IFNGR1 MARCHF3 PLIN3
BDKRB1 TFPT BLTP2 COBLL1 DGKH POLR2C TRIM31 KCTD20 RXFP4 RPLP2 BGLAP EDAR PIEZO1 EXOSC8 ZDHHC17 CABIN1 PXYLP1 CMIP LMTK1 ELOVL6 SIGLEC9 CNOT6L ADIPOR1 CCL7 ECSIT
TONSL RREB1 CHTF18 CARHSP1 TRBV13 PIK3C2B CADM1 MACIR MTOR VAMP2 NOB1 STX17 ALLC EEF2 SF3A2 CCDC88B IGHV3-48 ZC3HAV1 HMGB1 CFTR SCRIB OXSR1 SEPTIN1 ING4 CREB3L4
COQ2 YY1AP1 MBD4 RPP40 COQ8A NEUROG2 PDCD2 DOCK4 ETS1 COX20 SAXO5 ACAP2 ITPKB DOK6 TMEM237 CKLF FOSL1 CALCOCO2 FCER1A RPL34 RPL17 APCDD1L HEPH SIVA1 CHMP4B
RAB11FIP3 SARAF SHANK2 ZNF91 PDZD8 GOT1 RNF19A ARF4 AQP8 BCL3 MOSPD3 BAZ2B H2AZ2 EIF4G1 HEXIM1 UBXN7 PEDS1-UBE2V1 KLHDC7A ETFBKMT MOCS3 SAXO1 PSME1 IGF2BP2 CBR4 HAX1
SULF1 ZNF268 ADARB2 CLCN6 CDK16 STIL VDAC3 CRYL1 MIB1 ALAS2 CSN1S1 GGCT H2AC21 VTI1B HDGF ENPP2 ITSN2 AKAP1 PCNX2 HILPDA CGRRF1 UST HSPE1-MOB4 TRIM44 MARK4
ACOT13 SLC31A2 RPSA TMEM167B GPT2 PCBD2 EIF2A ZNF14 LAMC1 MOSPD2 COX6C ATAD2 DCUN1D3 ATP6V0D1 NHP2 ASL BCL2L2 APTX PPIG CLASRP PRR16 CFAP20DC CKAP2L C13orf46 DNAH9
DUSP11 UGGT2 KLC2 GPHN GRIN2A SMARCAL1 KLHL24 ALS2CL ZNF425 TMEM144 PPP3R1 VEGFA NUCB2 RNASEH2B DNAH1 KIAA0232 KRT6B ZCCHC2 DIO1 SNRPD3 RAB3A MAP2K2 ZG16 MRPS12 FAM13A
ITGAV HYAL1 PPP1R3D NINJ2 ZCCHC24 HBZ ADPGK CPLANE1 MT-CO1 SLC36A4 SP4 ALKBH5 ZBED8 TMEM256-PLSCR3 SP110 POLR2B AKAP13 MPZ HSPA1B NOP10 TESC TSLIG3B JAG1 MDK TXNDC15
EXOC7 CPD RAB5A SRP14 SPTA1 SERINC2 MS4A14 TNS1 NMNAT3 LRRC15 SEMA3F BTNL8 RYR2 HMX3 PI4K2B PRAME CD3D BCAR1 TVP23C ALG2 TBCE SHTN1 DYNLT2 OSER1 ANKZF1
MED17 MSH5 SH3KBP1 APELA CNOT1 MZB1 ZBTB49 SEMA6A ADK PRR14 DRD1 ATXN10 C9 HS3ST1 ABCC5 HYI TRIM7 BCL2L12 MTARC1 MMRN1 ANKIB1 UGT2B7 ZNF562 ILF3 CPSF1
WDR25 TKT CFAP74 LIMCH1 IDS NEBL NOL8 FBXO27 CXCL11 NUP153 CRB1 PRMT7 RUVBL1 RIC3 FBXW8 SRSF5 PCSK7 TNPO2 CLEC9A INVS CHST2 DENND3 NDUFA5 DIO2 HPS5
YAP1 TTC13 REXO2 IRF1 PHF21A ZNF517 TMEM143 ZNF584 ZFP36L2 ASB6 EPPK1 CNTN2 DLL3 NRAS ZNF501 ODAD3 MORN2 PTGER4 C2CD4D RC3H2 MRPL54 FABP4 RHBDD1 RPGRIP1 USE1
CPEB3 FBXO17 H2AC6 BBS2 MTRFR RAB4A FAM117A SERPINE1 RABGAP1L TBC1D13 SLCO2B1 TOP1 EEF1A1 CA8 ABCA3 RFC3 TRIP10 RGS5 TMEM63C NDUFAF3 PRDM2 AARSD1 GPR55 ZNF384 ECT2
ADH5 XPNPEP3 FBXW2 RAB27A DGCR6L TNFRSF1A TRAPPC2B TMEM38A SPATA33 SRPK2 SLC67A2 DEAF1 SIAH2 KCNH4 PDE7B GTF2H2C CD3G EPGN MADD PCGF1 ITGA1 CD2AP NDUFA3 CHD1L TMEM177
ZSCAN26 YLPM1 RIC1 KIRREL3 MPP2 TRIM23 UXT DBF4B RDH10 DUSP16 TMCO6 NID2 ERLIN2 MTHFD1L ATG7 RPL17-C18orf32 IL15 TMIGD3 TGFBI MINK1 ZEB2 H2BC5 FNDC3A NRDC SMIM29
CACNG5 TYRP1 C11orf86 MARCHF2 IGDCC4 CAPN8 MALRD1 PHOSPHO2 NFATC2IP ZFAND4 PARVG NLK DDX31 BCAP31 CA2 POLR2A JAKMIP2 NF1 ERG28 ACP2 NT5DC3 NUDT13 TDRKH EN1 ZBTB38
NMNAT1 DOP1A ZNF382 ANKRD52 RAD54L KMT5B FLOT1 ZFHX2 ZNF267 THOC1 ANKRD20A4P SIRPG CMSS1 SKIL SUV39H2 ARNT GALNT6 ZNF621 HERPUD1 ARHGAP11A GID4 LPAR2 MYZAP NOL11 ARL2BP
IKZF3 PNN ALDH7A1 PIGG ALDH1B1 UGT2B4 C1QTNF6 SLC17A1 DERL2 MAPK13 KLHL40 NTHL1 ZNF675 SPTBN2 ATP5MG JPT2 NPAS4 NRG4 GNB1 NKAIN1 CFAP221 AFP MS4A7 COX7A2L ALKBH8
MBTD1 HEATR5B HLA-DMA RBM6 TTC31 DAPK1 NOP9 SMIM12 PIP5K1C ITSN1 HTR1D PUS7 AANAT SEM1 WWP2 DLX4 DZIP1L MRPL21 COL8A1 PNMT EIF4EBP3 MAPRE3 YWHAB TMEM200B APPL1
ALMS1 NFIB ZNF83 P2RY12 ZMAT3 ZNF708 SS18 ZNF768 ALDH1A2 PAAF1 FAF1 TEC WDR53 DLGAP5 TBC1D15 HSPA1L PHKA1 CRIPT RALGAPA2 TTI1 ACAD9 AGO2 IL1A DPH7 EIF3J
WASHC4 SH3BP4 PLEKHB2 B4GAT1 SELENOT LFNG KIF17 PPM1L DHX57 ACBD7 RPS27 CARMIL1 CLTB ZNF414 CCDC138 LSM7 ERMAP COQ4 STK26 TP53TG5 NEDD1 ZC3H10 ALYREF SPSB1 HOXA10
BLOC1S3 DHRS4L2 NSMCE3 NRP2 SPAG5 TVP23A MCL1 KICS2 CEP78 CCNT1 ARID2 TRIM35 TRMT5 HIVEP3 SNRPD1 PRCD CRLF2 NUAK1 SPPL2A CCDC22 GPI MAPK3 GOLGB1 RPIA ERBB2
LMF2 YJU2B DDX46 GRAMD1A FAAH2 SNAP23 DFFB PPP2CB CUEDC2 MCRS1 LDB3 YIPF1 RECQL4 COMMD9 CAB39 LBP HIBADH NR2C2 NAA25 POLR3A WDR44 GNPNAT1 RBM42 HSD11B1L UTP23
SDHB RHBDL1 MS4A5 DNAJB5 RAB14 DECR1 ZNF81 ESM1 TAF6L EID2B SCPEP1 SNTG2 ARHGAP28 SPTSSB DAAM1 FBXO7 KERA ADAM15 GARIN2 COL17A1 RFC1 EWSR1 SLC51B AP2S1 SLF2
CBFB SPATA12 DCAF1 PLCB3 IBA57 ATP8B1 ZKSCAN8 PKNOX1 S100A11 SLC17A5 CHODL APOO ZNF146 XRRA1 ATPAF1 CPSF4 GTSF1L IL2 CREB3L1 PIGH TPP1 SFXN5 HSD17B14 SELENOS PPP2R3B
PLA2G15 SP3 UBTF KMO NTRK2 FAM50B CAND2 APBB1IP TLE4 C2CD2L TRABD2A CHCHD4 SLC8A3 RANBP9 ARFGAP2 PCOLCE2 ARPC1A ZNHIT2 C8orf33 BRAF ACSF3 ATP10D NDUFB10 RASSF8 IL12RB1
OTOP2 JUNB MTREX ATP13A4 ALG10 BCAS2 JADE2 VAMP5 NKTR PRDM15 LOC402624 NEU1 BTN1A1 SLC16A3 IRX4 MMS22L SH2D7 CDH17 RSF1 CTTN ADA DSCR4 MED20 ANK1 TSSK6
RPL18A SNTB1 CRLS1 SHOC2 CLSPN ALDH6A1 TAB2 PDE4A TOR1AIP1 KHSRP CCT8 ASB10 SLC35B3 INO80C PRND AKR1C4 ZNF280C IRF8 TRAF4 MFRP DNAJC13 GPER1 DUS2 MAP3K1 CASP3
PIGS ABHD5 PPP1R15B ENTREP3 SHLD1 GGCX LAMTOR5 NINL MSH2 GLIPR1 DCTN4 SPATA2L ENTREP1 KCNK1 FAM199X RNFT2 ARRB1 KRT5 DRG1 TSPAN31 TMEM128 C8orf88 MANF DNAH7 MICAL3
UBE2H CTNNA3 SELENOI CCDC78 EXOC1 TRAJ32 AVEN POLR3GL SENP2 SLC7A4 SLC39A13 GCLC EPRS1 CTSF UQCC5 KRTAP4-11 MRPL30 TPR SAFB RCN1 CCDC71 OSGIN2 CBLN2 HTR2A EPOP
RAD51 OPA3 OR1N1 KLHL5 ST6GALNAC2 PLAC1 SLC35G2 MARCHF5 USP39 TMEM132B ATP6V1A ADGRF5 TMEM109 ERI1 HAAO KLF11 RC3H1 MARS1 ACKR2 NUFIP2 SLC2A3 HACD1 NSMAF DHX30 BICRAL
RNF20 LRATD2 SRP72 RAG2 CACNA1A TMEM40 MKKS WDCP LOC441493 TMEM259 TMEM187 ACSL4 RPL35A CD22 RPL6 LMNA HES2 CELA2A NAV1 RBP5 ZC3H11B WDR5 CACNA1E WDR17 STAP2
HDAC3 FKBP1A RNF217 TMCO2 TXN2 SLC5A11 SNX27 BCAT1 TMX2 ZNF160 PCDHGB7 ARL5B SPRR1B MRPL40 BCL2L14 NTAN1 NT5C3A CALM3 RUNDC3B FARP1 G3BP2 AZIN1 TRIAP1 NFKBIL1 ARHGAP27
MROH2B FNIP1 GLRX2 FOXO3 AVL9 CRELD1 DNAJB4 ANTXR1 HECTD3 RTEL1 CDKN2D C19orf47 C19orf44 LAPTM5 LUC7L2 SMURF1 TTC21A WDR46 MPZL2 BICRA ARB2A PGS1 C3orf62 MAP7D1 ARL14
BIN2 GIMAP5 HOXA1 ADAMTS14 RNF151 TOLLIP TRIM13 VCL BDH2 SLC44A4 CREB3 CD27 THSD7A UBE2W MGRN1 ZFPM2 PTPN22 GORAB PIP4K2C SCAI H2BC4 CELSR2 LMCD1 ALKBH3 MRPS18C
PDE12 GEMIN5 TTYH1 PIGM MRPL47 SLFN11 CD40 USP36 C11orf24 COPB2 TCEANC2 RBM48 DIXDC1 SPINT2 CHLSN CIDEB PCDH7 YIPF3 MMP19 CACNA1D CDC42EP1 EIPR1 GFPT2 RHCG MRPL16
SYCE2 PEBP4 EDN1 KCNA7 ARHGDIB NOXA1 SLC25A13 KCNAB1 EIF2S1 NEB HEPHL1 SSC4D FRMD3 DPM2 ZNF552 RRP12 PIGV ATP6V0A4 MCMBP CLDN19 NUP133 SEC14L1 TMEM120B IL18RAP ANKS1B
TENM4 HEMGN CCNB2 LMLN UQCC1 USP37 GIPR IL40 DNAJB9 MAP3K3 IFNGR2 CHP1 CEMIP ALS2 TRAJ23 AHCYL2 UGT1A7 ARHGEF16 P2RY10 IYD HSPA1A AEN MLLT11 MTHFR FLNC
WRN ATP6AP1L RGS22 C5AR1 CIPC ARL5A FBXO46 TSPAN6 LYAR IL7R SPDL1 YWHAZ PERP CCR8 NCLN TAF1B PEDS1 GPN2 CAVIN2 UBR2 BDH1 TMEM62 C8orf82 ANKS6 IFIT3
SH3TC1 HPRT1 ALDH5A1 ATP6V1G3 SLC9B2 TBC1D16 ATM PIWIL2 NRN1 DQX1 ST6GAL2 CBY2 NXPE2 GABARAPL2 ADAT2 KIF21B HSD17B2 PCYT1A TRMT1L PLA2G4C THOC6 CSMD1 DBNL CCDC47 GALNT7
PDZRN3 RAB11FIP2 LTK CCDC24 SNRPA CXCR2 PRPSAP1 RXRB PRMT2 ANKRD13D EML2 SURF6 GTF3C6 P2RY6 SURF4 TSNAX CASK NAV3 REPS1 S100A9 TRMO AGT PHLDA1 AUNIP COPB1
SLC38A2 GEMIN8 DLST PHF20 AWAT2 STK25 PANK3 SLC11A2 RAB11B RECQL5 GNA12 MGA EAF2 AHNAK NOC3L PNRC1 MAFK KHDC4 PDP2 MFSD12 SLC26A11 ARL16 SUB1 FTSJ1 LARP4B
EDN2 SLC38A8 CILP HIBCH COPS5 HIRIP3 RTBDN CTXN2 NUP210 PROP1 KDM5D CCDC102B ATP11B CCDC51 TNFRSF10B DENND2C TERF1 FASTKD5 C1orf232 UQCC2 SKIC8 SPDYA RNF145 ACTL6B L3MBTL3
NXT1 CUX1 CABYR SACK1F SHC3 UBXN8 C6orf62 SGTA CLOCK ABRAXAS2 CENPF FHL2 SFPQ ACOD1 ZC3H12A RPRD2 SCNM1 FAAP20 RRP15 FECH LETM2 LSM3 EIF3A ZNF133 DUS3L
MAP3K11 INTS10 FCRLB THAP12 MYO1H NDST1 TMEM17 FASTKD3 ELF1 ATP6V1G2-DDX39B SMAD7 CDHR4 LCMT1 LYPLA2 TGM1 RAVER1 SLC2A5 SLC33A2 CCNH ZDHHC5 HMGCL CTNNA2 EGLN2 PDLIM7 NME1
DONSON EYS FZR1 SMG6 MSGN1 PSMC5 HEXD TREM1 SH2D4A SOAT1 CACNA2D1 NFXL1 CCDC90B ENPP3 RANBP1 ICAM2 ZNF281 HYAL2 RETREG1 RUSC2 HCAR3 NKG7 LARS1 KARS1 PIK3R5
MACF1 NEK1 S100A16 TMEM138 TBX3 COL4A6 KCNAB2 NIT2 EFCAB5 INAVA MCFD2 KRT17 ABCD1 MILR1 METTL25 TRIM38 TMEM87A DGKA MRPL46 ITPRID2 CNR2 ATP6AP2 ATG5 CCDC3 CLHC1
NUP43 PLA2R1 CCDC171 H2BC12 ZNF41 SPDYC URGCP LIMS2 AUP1 ALAD ABHD11 POMP MICAL1 LONRF3 MCU ZNF586 PPP1R14A ZNF12 ZNF189 CLIC1 E4F1 CCDC57 PAXIP1 SOX15 ELOC
CNKSR3 ZRANB2 KRT75 OGFOD1 RFPL4B ABHD18 URI1 UPRT
